# GO0045214 sarcomere organization

Organism: Rattus norvegicus
Source: miEAA, miRWalk GO mature

microRNAs (6):
- rno-miR-124-3p
- rno-miR-21-5p
- rno-miR-293-5p
- rno-miR-29b-3p
- rno-miR-29c-3p
- rno-miR-338-3p
